Disease: encephalitis, acute, infection-induced, susceptibility to, 12
Species: Homo sapiens
Database: GenCC gene-disease validity submissions
Identifier: MONDO:0957561

Genes (1):
- RNH1 (ribonuclease/angiogenin inhibitor 1): moderate (autosomal recessive, G2P) PMID:36935417 PMID:37191094; strong (autosomal recessive, PanelApp Australia) PMID:36935417 PMID:37191094
